Gene set: TG(22:5(4Z,7Z,10Z,13Z,16Z)/16:0/20:4(8Z,11Z,14Z,17Z))
Species: Homo sapiens
Database: Harmonizome dataset HMDB Metabolites of Enzymes
Link: http://www.hmdb.ca/metabolites/HMDB54928
Set type: metabolite
Association: protein-metabolite associations by manual literature curation
Measurement: association by literature curation

Genes (34):
APOA1, APOA4, APOA5, APOB, APOC3, APOE, CD36, CEL, CES1, CETP, CPT1A, CPT1B, CPT2, DGAT1, DGAT2, LIPA, LIPC, LIPE, LIPF, LIPG, LPL, MGLL, MOGAT1, MOGAT2, MOGAT3,
MTTP, P4HB, PLB1, PNLIP, PNLIPRP1, PNLIPRP2, PNPLA3, PNPLA4, SLC27A1
